# altered splice site specificity

Organism: Schizosaccharomyces pombe
Source: PomBase single-locus phenotype annotations

A cellular process phenotype observed in the vegetative growth phase of the life cycle in which RNA splice site specificity differs from normal. For example, different exons may be included or excluded, or introns in which the normally recognized 3' splice site AG nucleotides are mutated may be spliced.

Genes whose perturbation gives this phenotype (1):
- snu1 (ncRNA): snu1-C7T (nucleotide_mutation, Not assayed or wild type, gel electrophoresis) PMID:1617727; snu1-C7T,T8C (nucleotide_mutation, Not assayed or wild type, gel electrophoresis) PMID:1617727; snu1-C7G (nucleotide_mutation, Not assayed or wild type, gel electrophoresis) PMID:1617727; 2 more

Further genes annotated to more specific terms (3):
bpb1, prp2, uaf2

Identifier: FYPO:0003467
Synonyms: abnormal splice site specificity; altered splice site specificity during vegetative growth
Parent terms: is a abnormal RNA splicing, via spliceosome
Child terms with annotated genes: exon skipping (3)
